PITX1 (Homo sapiens): relations recorded in curated interaction databases

PITX1 interacts with ABHD11 (IntAct/BioGRID) [PMID 32296183]; ACTMAP (IntAct/BioGRID) [PMID 32296183]; AHCYL1 (BioGRID) [PMID 33961781]; AHCYL2 (BioGRID) [PMID 33961781]; AKAP8L (IntAct/BioGRID) [PMID 32296183]; ALG13 (IntAct/BioGRID) [PMID 24722188]; ANKRD10 (IntAct/BioGRID) [PMID 32296183]; APBB2 (IntAct) [PMID 32814053]; ARID5A (IntAct/BioGRID) [PMID 32296183]; ATN1 (IntAct/BioGRID) [PMID 32296183]; AURKA (BioGRID) [PMID 32989298]; BPIFA1 (IntAct/BioGRID) [PMID 32296183]; C10orf55 (IntAct/BioGRID) [PMID 32296183]; C1orf94 (IntAct/BioGRID) [PMID 24722188]; C9orf57 (IntAct/BioGRID) [PMID 32296183]; CACNB3 (BIND) [PMID 15960973]; CCND2 (BIND) [PMID 15960973]; CDCA3 (BIND) [PMID 15960973]; CDK4 (BIND) [PMID 15960973]; CDKN1B (BIND) [PMID 15960973]; CDX4 (IntAct/BioGRID) [PMID 24722188]; CEACAM6 (IntAct/BioGRID) [PMID 32296183]; CFAP68 (IntAct/BioGRID) [PMID 32296183]; CIC (BioGRID) [PMID 29844126]; CYSRT1 (IntAct/BioGRID) [PMID 32296183].
PITX1 interacts with DCN (BIND) [PMID 15960973]; DCTN3 (IntAct/BioGRID) [PMID 32296183]; DDX11 (BIND) [PMID 15960973]; DVL3 (IntAct/BioGRID/HPRD) [PMID 16189514, 32296183]; DZIP3 (IntAct/BioGRID) [PMID 32296183]; EFEMP2 (IntAct/BioGRID) [PMID 32296183]; EGLN3 (BioGRID) [PMID 26972000]; EGR1 (BioGRID/HPRD) [PMID 10082522]; ENO2 (BIND) [PMID 15960973]; ERC1 (BIND) [PMID 15960973]; EWSR1 (BioGRID) [PMID 24999758]; FAM168A (IntAct/BioGRID) [PMID 32296183]; FAM168B (IntAct/BioGRID) [PMID 32296183]; FARSB (BioGRID) [PMID 33961781]; FOXO1 (BioGRID) [PMID 24065703]; GAPDH (BIND) [PMID 15960973]; GATA1 (IntAct/BioGRID) [PMID 32296183]; GJB1 (BIND) [PMID 15960973]; GOLGA2 (IntAct/BioGRID) [PMID 25910212]; GSG1 (BIND) [PMID 15960973]; H3-3A (BioGRID) [PMID 36089195]; H3-3B (BioGRID) [PMID 36089195]; H3C1 (BioGRID) [PMID 36089195]; H3C10 (BioGRID) [PMID 36089195]; H3C11 (BioGRID) [PMID 36089195].
PITX1 interacts with H3C12 (BioGRID) [PMID 36089195]; H3C2 (BioGRID) [PMID 36089195]; H3C3 (BioGRID) [PMID 36089195]; H3C4 (BioGRID) [PMID 36089195]; H3C6 (BioGRID) [PMID 36089195]; H3C7 (BioGRID) [PMID 36089195]; H3C8 (BioGRID) [PMID 36089195]; H4C1 (BioGRID) [PMID 30804502]; H4C11 (BioGRID) [PMID 30804502]; H4C12 (BioGRID) [PMID 30804502]; H4C13 (BioGRID) [PMID 30804502]; H4C14 (BioGRID) [PMID 30804502]; H4C15 (BioGRID) [PMID 30804502]; H4C16 (BioGRID) [PMID 30804502]; H4C2 (BioGRID) [PMID 30804502]; H4C3 (BioGRID) [PMID 30804502]; H4C4 (BioGRID) [PMID 30804502]; H4C5 (BioGRID) [PMID 30804502]; H4C6 (BioGRID) [PMID 30804502]; H4C8 (BioGRID) [PMID 30804502]; H4C9 (BioGRID) [PMID 30804502]; HDAC7 (BIND) [PMID 15960973]; HGS (IntAct/BioGRID) [PMID 24722188]; HOXA1 (IntAct/BioGRID) [PMID 32296183]; HOXC10 (BIND) [PMID 15960973].
PITX1 interacts with HOXC8 (BIND) [PMID 15960973]; HSF4 (IntAct/BioGRID) [PMID 32296183]; HYI (BioGRID) [PMID 32296183]; IGFBP6 (BIND) [PMID 15960973]; IGFL2 (IntAct/BioGRID) [PMID 32296183]; IPO13 (IntAct/BioGRID) [PMID 24722188, 32296183]; IPO8 (BIND) [PMID 15960973]; KLF16 (IntAct/BioGRID) [PMID 35140242]; KLHL26 (IntAct/BioGRID) [PMID 32296183]; KRT34 (IntAct/BioGRID) [PMID 32296183]; KRT6B (BIND) [PMID 15960973]; KRT8 (BIND) [PMID 15960973]; KRT83 (IntAct/BioGRID) [PMID 32296183]; KRTAP13-1 (BioGRID) [PMID 32296183]; KRTAP13-2 (IntAct/BioGRID) [PMID 32296183]; KRTAP19-5 (IntAct/BioGRID) [PMID 32296183]; KRTAP19-7 (IntAct/BioGRID) [PMID 32296183]; KRTAP26-1 (IntAct/BioGRID) [PMID 32296183]; KRTAP3-3 (IntAct/BioGRID) [PMID 32296183]; KRTAP6-1 (IntAct/BioGRID) [PMID 32296183]; KRTAP6-2 (IntAct/BioGRID) [PMID 32296183]; KRTAP6-3 (BioGRID) [PMID 32296183]; KRTAP7-1 (IntAct/BioGRID) [PMID 32296183]; KRTAP8-1 (IntAct/BioGRID) [PMID 32296183]; LASP1 (IntAct/BioGRID) [PMID 32296183].
PITX1 interacts with LZTS2 (IntAct/BioGRID) [PMID 24722188]; MAGED1 (IntAct/BioGRID) [PMID 24722188, 32296183]; MARS1 (BIND) [PMID 15960973]; MDFI (IntAct) [PMID 25910212]; MDM2 (BIND) [PMID 15960973]; METAP2 (BIND) [PMID 15960973]; METTL27 (IntAct/BioGRID) [PMID 32296183]; MGAT5B (BioGRID) [PMID 24722188, 32296183]; MSX2 (IntAct/BioGRID) [PMID 32296183]; MYH7B (IntAct/BioGRID) [PMID 32296183]; MYOZ3 (IntAct/BioGRID) [PMID 32296183]; NAB2 (BIND) [PMID 15960973]; NCOR2 (BIND) [PMID 15960973]; NEUROD1 (HPRD) [PMID 9343431]; NHLRC4 (IntAct/BioGRID) [PMID 32296183]; NID2 (BioGRID) [PMID 32296183]; NR5A1 (BioGRID/HPRD) [PMID 10369682]; NTS (BIND) [PMID 15960973]; PFDN5 (BIND/IntAct/BioGRID) [PMID 15960973, 32296183]; PLA2G10 (IntAct/BioGRID) [PMID 32296183]; PLEKHA4 (BioGRID) [PMID 31091453]; PLEKHB2 (IntAct/BioGRID) [PMID 32296183]; PLSCR1 (IntAct/BioGRID) [PMID 24722188]; PLSCR3 (IntAct/BioGRID) [PMID 32296183]; POU1F1 (BioGRID/HPRD) [PMID 8755540].
PITX1 interacts with PPP1CC (BioGRID) [PMID 30344098]; PRR20A (BioGRID) [PMID 24722188, 32296183]; PRR20B (BioGRID) [PMID 24722188, 32296183]; PRR20C (IntAct/BioGRID) [PMID 24722188, 32296183]; PRR20D (IntAct/BioGRID) [PMID 24722188, 32296183]; PRR20E (BioGRID) [PMID 24722188, 32296183]; PSMB11 (IntAct/BioGRID) [PMID 32296183]; PTK6 (IntAct/BioGRID) [PMID 32296183]; RASAL1 (BIND) [PMID 15960973]; RBPMS (IntAct/BioGRID/HPRD) [PMID 16189514, 24722188, 25416956, 25910212, 29892012, 31515488]; RFX6 (IntAct/BioGRID) [PMID 24722188]; RHOXF2 (IntAct/BioGRID/HPRD) [PMID 16189514]; RNF31 (IntAct/BioGRID) [PMID 24722188]; ROR2 (IntAct/BioGRID) [PMID 32296183]; SERGEF (IntAct/BioGRID) [PMID 32296183]; SERPINE1 (IntAct/BioGRID) [PMID 32296183]; SIK1 (BioGRID) [PMID 32296183]; SIRT1 (BioGRID) [PMID 33961781]; SLC15A2 (IntAct/BioGRID) [PMID 32296183]; SMAD3 (BioGRID) [PMID 18339718]; SMARCA2 (BioGRID) [PMID 17043312]; SNRPF (BIND) [PMID 15960973]; SOAT2 (BIND) [PMID 15960973]; SOX2 (IntAct/BioGRID) [PMID 30713093, 35140242]; SP1 (BIND) [PMID 15960973].
PITX1 interacts with SP7 (IntAct/BioGRID) [PMID 35140242]; SPAG8 (IntAct/BioGRID) [PMID 24722188, 32296183]; STH (IntAct/BioGRID) [PMID 32296183]; TBR1 (IntAct/BioGRID) [PMID 35140242]; TBX19 (IntAct/BioGRID) [PMID 32296183]; TBX22 (IntAct/BioGRID) [PMID 32296183]; TBX3 (BIND) [PMID 15960973]; TEKT5 (IntAct/BioGRID) [PMID 32296183]; TFAP2D (IntAct/BioGRID) [PMID 32296183]; TLE5 (IntAct/BioGRID) [PMID 32296183]; TLX3 (IntAct/BioGRID) [PMID 35140242]; TOP3B (BioGRID) [PMID 35748872]; TP53BP1 (IntAct/BioGRID) [PMID 32296183]; TP63 (BioGRID) [PMID 30713093]; TRAF1 (IntAct/BioGRID) [PMID 32296183]; TRAPPC2 (BioGRID) [PMID 20498720]; TRAPPC2B (BioGRID) [PMID 20498720]; TRIM23 (IntAct/BioGRID) [PMID 24722188, 32296183]; TSC1 (IntAct/BioGRID) [PMID 32296183]; UFSP1 (IntAct/BioGRID) [PMID 32296183]; UPF2 (BioGRID) [PMID 15231747]; VGLL3 (IntAct/BioGRID) [PMID 32296183]; WNK1 (BIND) [PMID 15960973]; XPO1 (BioGRID) [PMID 26673895]; YPEL3 (BioGRID) [PMID 32296183].
PITX1 interacts with ZBTB32 (IntAct/BioGRID) [PMID 24722188, 32296183]; ZNF34 (BioGRID) [PMID 32296183].